microRNA set: negative regulation of guanyl-nucleotide exchange factor activity (GO:1905098)
Species: Homo sapiens
Database: miEAA, GO Annotations indirect mature

microRNAs (100):
- hsa-miR-1-3p
- hsa-miR-1-5p
- hsa-miR-101-3p
- hsa-miR-101-5p
- hsa-miR-1249-5p
- hsa-miR-1257
- hsa-miR-1262
- hsa-miR-1302
- hsa-miR-1303
- hsa-miR-130a-3p
- hsa-miR-132-3p
- hsa-miR-133b
- hsa-miR-137-3p
- hsa-miR-139-5p
- hsa-miR-144-3p
- hsa-miR-144-5p
- hsa-miR-148a-3p
- hsa-miR-193b-3p
- hsa-miR-193b-5p
- hsa-miR-198
- hsa-miR-199a-3p
- hsa-miR-206
- hsa-miR-210-3p
- hsa-miR-218-5p
- hsa-miR-221-3p
- hsa-miR-222-3p
- hsa-miR-223-3p
- hsa-miR-23b-3p
- hsa-miR-27a-3p
- hsa-miR-27b-3p
- hsa-miR-30a-3p
- hsa-miR-30a-5p
- hsa-miR-30d-3p
- hsa-miR-30e-3p
- hsa-miR-31-5p
- hsa-miR-3117-5p
- hsa-miR-3122
- hsa-miR-3127-3p
- hsa-miR-3148
- hsa-miR-3163
- hsa-miR-320a-3p
- hsa-miR-323a-3p
- hsa-miR-340-5p
- hsa-miR-34a-3p
- hsa-miR-34a-5p
- hsa-miR-34b-3p
- hsa-miR-34b-5p
- hsa-miR-34c-5p
- hsa-miR-3609
- hsa-miR-3662
- hsa-miR-3913-5p
- hsa-miR-3943
- hsa-miR-409-3p
- hsa-miR-410-3p
- hsa-miR-425-5p
- hsa-miR-4298
- hsa-miR-4323
- hsa-miR-433-3p
- hsa-miR-4433a-3p
- hsa-miR-449a
- hsa-miR-449b-5p
- hsa-miR-449c-5p
- hsa-miR-4506
- hsa-miR-450b-3p
- hsa-miR-4668-5p
- hsa-miR-4701-3p
- hsa-miR-4713-5p
- hsa-miR-4724-5p
- hsa-miR-4768-3p
- hsa-miR-4779
- hsa-miR-484
- hsa-miR-506-5p
- hsa-miR-5089-5p
- hsa-miR-545-5p
- hsa-miR-548ah-5p
- hsa-miR-548ao-5p
- hsa-miR-548ax
- hsa-miR-548az-5p
- hsa-miR-548t-5p
- hsa-miR-5584-5p
- hsa-miR-5585-5p
- hsa-miR-562
- hsa-miR-6074
- hsa-miR-615-3p
- hsa-miR-629-3p
- hsa-miR-6513-3p
- hsa-miR-6513-5p
- hsa-miR-6728-5p
- hsa-miR-6736-5p
- hsa-miR-6756-3p
- hsa-miR-6757-3p
- hsa-miR-6769a-3p
- hsa-miR-6797-5p
- hsa-miR-6867-3p
- hsa-miR-744-5p
- hsa-miR-7515
- hsa-miR-769-3p
- hsa-miR-802
- hsa-miR-892c-5p
- hsa-miR-9-5p
